ELAVL3 (Homo sapiens): relations recorded in MSigDB transcription factor motif sets

ELAVL3 has its expression controlled by AHR; ARNT; CBFA2T2; CBFA2T3; EBF2; EGR4; ESRRA; FOXN1; GTF2A1; GTF2A2; LEF1; MAX; MAZ; MYC; MYOD1; MYOG; NR1H3; OR5I1; PAX4; PCBP1; REPIN1; REST; RFX1; RUNX1; RUNX2.
ELAVL3 has its expression controlled by SF1; SP1; TCF3; VDR; ZBTB14.